Organism: Schizosaccharomyces pombe
Source: PomBase single-locus phenotype annotations

Genes whose perturbation gives this phenotype (5):
- etd1 (Spg1-binding protein Etd1): etd1+ (wild_type, Overexpression, microscopy) PMID:29813053
- rho1 (Rho family GTPase Rho1): rho1+ (wild_type, Overexpression, microscopy) PMID:29813053
- cdc2 (cyclin-dependent protein kinase Cdk1/Cdc2): cdc2-as (amino_acid_mutation, Not assayed or wild type, microscopy) PMID:29813053; cdc2-3w (amino_acid_mutation, Not assayed or wild type, microscopy) PMID:29813053
- wee1 (protein kinase Wee1): wee1-50 (amino_acid_mutation, Not assayed or wild type, microscopy) PMID:29813053
- mad2 (mitotic spindle checkpoint protein Mad2): mad2delta (deletion, microscopy) PMID:29813053

Phenotype: premature primary cell septum biogenesis
A cellular process phenotype observed in the vegetative growth phase of the life cycle in which primary cell septum biogenesis begins earlier than normal.
Identifier: FYPO:0006832
Synonyms: advanced primary cell septum biogenesis; premature primary cell septum biogenesis during vegetative growth; premature primary cell septum formation; premature primary septum biogenesis
Parent terms: is a abnormal primary cell septum biogenesis
